Organism: Homo sapiens
Source: Harmonizome
Sets of proteins targeted by drugs by data aggregation

## PREGNENOLONE SULPHATE
Genes: TRPM1, GLRB, GLRA2, TRPM3, GLRA1

## NESIRITIDE
Genes: NPR3, NPR1, NPR2

## KAI-1678
Genes: PRKCE

## MSA-2
Genes: STING1

## RELAXIN-3 B CHAIN DIMER
Genes: RXFP3

## S20
Genes: NR1I2

## F19 131I
Genes: FAP

## TIP39-(3-39) (HUMAN/BOVINE)
Genes: PTH1R

## COMPOUND III [PMID: 24045148]
Genes: PTGES

## CILASTATIN SODIUM
Genes: DPEP1

## COMPOUND 33 [PMID: 32003991]
Genes: CTSD

## COMPOUND 23H [PMID: 17929793]
Genes: GRM1

## APRINDINE
Genes: SNAP91, CALM1, SCN5A

## DENILEUKIN DIFTITOX
Genes: IL12RB1, IL12RB2, IL2RG, IL2RB, IL2RA, EEF2

## COMPOUND 6A [PATIL ET AL., 1989]
Genes: HMGCR

## ANHYDROUS LACTOSE
Genes: GUCA2A, TSHB, PIK3CG, CYP1A2

## KEYHOLE LIMPET HEMOCYANIN
Genes: EPCAM, NOS2, TGFB1, MAPK8

## [125I]RELAXIN-3-B/INSL5 A CHIMERA
Genes: RXFP3, RXFP4

## BMS-986104 DERIVATIVE 12
Genes: S1PR1

## BMS-986123
Genes: OPRM1

## [3H]LTC4
Genes: CYSLTR2

## RIBOSOMAL PROTEIN S19
Genes: C5AR2, C5AR1

## K-134
Genes: PDE3B, PDE3A

## MRS2567
Genes: P2RY6

## S36541
Genes: MCHR1

## 90Y-CT84.66
Genes: CEACAM5

## ORSELLINIC ACID, ETHYL ESTER
Genes: CYP3A4

## GOLIMUMAB
Genes: TNF, VDR

## ETIDRONATE DISODIUM
Genes: GTF2E1

## GPI-1046
Genes: FKBP8


Collection: DGIdb Drug Targets 2026
